eicosapentaenoate biosynthesis
Homo sapiens, HumanCyc, ConsensusPathDB

Genes (13):
ACOT1, ACSL1, ACSL3, ACSL4, ACSL5, ACSL6, ACSM1, ACSM3, ACSM4, ACSM5, ACSM6, FADS1, FADS2
